Relations of Homo sapiens VWF in curated interaction databases, through Pathway Commons

VWF interacts with ADAMTS13 (IntAct/DIP/HPRD) [PMID 15824096, 16221672, 18492805, 25512528]; ASCL4 (IntAct) [PMID 32814053]; ATXN7 (IntAct/BioGRID) [PMID 21078624]; BCL2L11 (IntAct) [PMID 17446270]; CACNA1A (IntAct/BioGRID) [PMID 21078624]; CALR (BioGRID/HPRD) [PMID 10887119]; CKAP4 (IntAct/BioGRID) [PMID 30021884]; COL1A1 (BioGRID/HPRD) [PMID 3490481]; COL1A2 (HPRD) [PMID 3490481]; COL3A1 (BioGRID) [PMID 16420575]; EGFL8 (IntAct) [PMID 32814053]; F8 (IntAct/DIP/BioGRID/HPRD) [PMID 9218428, 18492805, 27749002]; FURIN (HPRD) [PMID 1571548]; FXR1 (IntAct/BioGRID) [PMID 21653829]; GP1BA (IntAct/BioGRID/HPRD) [PMID 2557900, 2690940, 7690774, 12183630, 15039442]; GP1BB (HPRD) [PMID 2557900]; GP9 (HPRD) [PMID 2557900]; H3-4 (IntAct/BioGRID) [PMID 30021884]; H4C1 (IntAct/BioGRID) [PMID 30021884]; H4C11 (IntAct/BioGRID) [PMID 30021884]; H4C12 (IntAct/BioGRID) [PMID 30021884]; H4C13 (IntAct/BioGRID) [PMID 30021884]; H4C14 (IntAct/BioGRID) [PMID 30021884]; H4C15 (IntAct/BioGRID) [PMID 30021884]; H4C16 (IntAct/BioGRID) [PMID 30021884].
VWF interacts with H4C2 (IntAct/BioGRID) [PMID 30021884]; H4C3 (IntAct/BioGRID) [PMID 30021884]; H4C4 (IntAct/BioGRID) [PMID 30021884]; H4C5 (IntAct/BioGRID) [PMID 30021884]; H4C6 (IntAct/BioGRID) [PMID 30021884]; H4C8 (IntAct/BioGRID) [PMID 30021884]; H4C9 (IntAct/BioGRID) [PMID 30021884]; HOXA1 (IntAct/BioGRID) [PMID 21653829]; HSP90B1 (BioGRID) [PMID 10887119]; HSPA5 (BioGRID/HPRD) [PMID 10887119]; ITGA2B (IntAct/HPRD) [PMID 1737795, 30305279]; ITGAV (IntAct) [PMID 1694173]; ITGB3 (IntAct) [PMID 1694173, 30305279]; LCOR (IntAct) [PMID 35914814]; LIAT1 (IntAct) [PMID 32814053]; MAP3K3 (IntAct/BioGRID) [PMID 20936779]; NUFIP2 (IntAct/BioGRID) [PMID 21653829]; OPTN (IntAct/BioGRID) [PMID 23414517]; P4HB (BioGRID) [PMID 26670633]; PDIA4 (BioGRID) [PMID 10887119]; RAC1 (BioGRID) [PMID 21988832]; SOCS4 (BioGRID) [PMID 21988832]; TNFRSF11B (HPRD) [PMID 15799029]; TP53BP1 (IntAct) [PMID 32814053]; ZNF512B (BIND/IntAct/BioGRID) [PMID 15231748].
VWF is in a complex with GP1BA (CORUM) [PMID 7887899].